# CCL26

Organism: Homo sapiens
Source: Harmonizome dataset Pathway Commons Protein-Protein Interactions
Set type: interacting protein
Association: protein-protein associations from low-throughput or high-throughput protein-protein interaction data
Measurement: association by data aggregation

chemokine (C-C motif) ligand 26. This gene is one of two Cys-Cys (CC) cytokine genes clustered on the q arm of chromosome 7. Cytokines are a family of secreted proteins involved in immunoregulatory and inflammatory processes. The CC cytokines are proteins characterized by two adjacent cysteines. The cytokine encoded by this gene displays chemotactic activity for normal peripheral blood eosinophils and basophils. The product of this gene is one of three related chemokines that specifically activate chemokine receptor CCR3. This chemokine may contribute to the eosinophil accumulation in atopic diseases. [provided by RefSeq, Jul 2008] (NCBI Entrez Gene Database, 10344)

Genes (4):
- CCR3 (C-C motif chemokine receptor 3)
- APP (amyloid beta precursor protein)
- CCR1 (C-C motif chemokine receptor 1)
- GRK6 (G protein-coupled receptor kinase 6)

Link: http://www.ncbi.nlm.nih.gov/gene/10344
